Organism: Homo sapiens
Source: Harmonizome dataset TISSUES Text-mining Tissue Protein Expression Evidence Scores
Set type: tissue
Association: protein-tissue associations from automated text-mining of biomedical literature
Measurement: association by text-mining

Genes (1648):
CALB2, TP53, MSLN, KRT8, KRT5, IVL, KRT4, PTGER4, CDH1, KRT14, KRT7, OR2AG1, KRT18, WT1, KRT13, CDKN2A, FN1, DSP, KRT19, KRT10, THBD, TGFB1, LORICRIN, EGFR, CD44,
PCNA, KRT81, ATP12A, ATP4A, FLG, KRT20, SPRR4, DSG3, SPRR3, CDX2, CCND1, SPRR1B, KRT86, KRT16, TERT, MT4, MMP2, DES, DSG1, DSG2, F8, CDKN1A, NCAPD3, CD86, LGALS3,
PDPN, ICAM1, ENO2, NCAPD2, PTGS2, TGM1, CD34, AKT1, CLDN7, PLG, PKP3, IL1B, CD68, KRT1, FHIT, TNF, SLC2A1, ALB, PLAT, CDH2, NF2, TJP1, CASP3, MUC16, CLDN1,
COL7A1, NKX2-1, BAX, FUT4, EPCAM, BNC1, UBE3A, CSTA, MMP9, PKP1, LYPD5, AQP1, CLDN4, SERPINE1, OCLN, MUC1, SCEL, DSC3, KITLG, KRT15, ANXA8L1, JUN, HRAS, LYPD3, PLAU,
BST1, VEGFA, S100A2, SPRR2A, MIB1, MUC2, CXCL8, ANXA5, CA9, GFAP, PPL, S100A7, ERBB2, CCL2, LGALS7B, MRPS28, EIF4A2, KRT17, PRSS27, HLA-DRA, MUC5B, AQP3, PGR, MUC4, MCM7,
ALPG, ALPL, ALPP, NOTCH1, IL6, TMPRSS11B, SEBOX, PAX8, MDM2, GLB1, VCAM1, FGF1, MFGE8, GP5, ASS1, ANXA10, MKI67, SERPINB4, LIN54, JUP, TGM3, RB1, FGF9, DSC2, NOL7,
LCE1D, BIRC5, ANXA1, MIR21, ITGA6, BMP4, HIF1A, ANKK1, FGF2, H2AX, UPK3B, PDGFA, ZEB1, SDC1, HBA1, NAPSA, XIAP, KRT6B, HBA2, ATP2C1, FSCN3, CASP8, CLEC2A, BSG, TRIM7,
KPRP, CDK2, RASSF1, FSCN2, MMP7, DCAF11, SOD2, TIMP2, BCL2L1, EVL, IL1A, MET, ARID3C, EZR, MNX1, MMP1, SRC, TIMP1, CASP9, SFN, ESR1, TNC, CDX1, SYP, PTPRC,
KLK7, ST14, GPA33, MCM2, S100A9, SMAD2, CTNNB1, HSBP1, STAT3, MPDZ, MESP1, BCL2, DNM2, TCF21, KRT2, CAT, IGF2, KRT3, CDKN2B, SOX2, TGFB3, FGF7, TOP2A, NDUFA12, NUP210,
CDK4, SERPINB1, FGFR2, TSPAN18, CCN2, FSCN1, MMP14, ABLIM3, LRRN4, GBP6, NRAS, ARPP21, PTEN, SFXN3, PRKCD, FOS, MMP16, LGALS7, CD4, GP6, MAML1, RSRC2, LGALS1, SHH, CCNB1,
KRT6A, S100A12, ZEB2, GSTA4, C1QBP, FGFBP1, TSPO, PSORS1C2, FLT1, CLDN18, FAXDC2, MTOR, CITED1, TP63, TGFB2, GSTA3, GSTA2, PNRC1, CA1, GSTA1, MYC, ITGA3, ACP3, SEMA4B, ITGA9,
MIR145, FAM162A, IGF1, S100A7A, VWF, KRAS, KDR, TSPAN4, SERPINB2, TMCC1, IGF2BP3, SERPINB3, LOXL4, ARPC3, NYNRIN, HSPA4, ZMAT3, DNMT1, ATP23, LYZ, CAV1, GJA1, CRNN, CLDN6, CALCA,
PDGFB, SBNO2, EPS8L2, ITGA4, COL17A1, AFP, F3, ILK, GRIK4, ITGB4, DSG4, EVPL, IFNA1, MECOM, AQP8, KCNK7, FGF10, CGN, KLF10, DPP4, PIK3CG, TBX18, MUC6, ITIH3, HGF,
TGFBR2, MMAA, FBXO8, S100P, NOM1, DEFA5, VEGFC, ITGB1, TAP1, IGHV3-30, VSIG1, GCSH, CHGA, KLF4, CXCL14, PPIE, MLANA, SPRR2D, PARP1, IRF1, VCL, CD79A, DLG1, COL21A1, PDCD4,
CDK6, HYAL3, YY1, RIPK2, RNASE7, EPC2, KLHL20, VRK1, CA6, CDKN1B, FASLG, VIM, BMI1, TFRC, PRSS22, CYB5B, AURKB, PYHIN1, SMAD3, EVA1A, HGFAC, ACTB, CADM1, CD55, MAPK8,
ELP1, TWIST1, RNGTT, KCNH4, HSP90B1, CLNS1A, B3GNT7, S100A8, TUSC2, CSTB, SPRY1, CCNL1, CD46, CA12, CNTLN, TP73, SPINT1, ACTG1, SSH2, ITIH4, SPRED1, GPC3, FLG2, INS, CLDN2,
AGR2, POLR1C, DNAH8, POPDC2, MSN, TNFSF10, RASSF10, AHNAK, TXN, UBE2C, SRSF1, PSMD7, PSG9, NANOG, CIP2A, EWSR1, MYBL2, SMARCD1, FOSL1, RIGI, DKK1, ELF3, DNTT, BIRC2, ENPP6,
MAL, CCNA1, MAPK3, ITGA5, CXCL1, KRTDAP, TF, KAZN, TOM1L1, PTHLH, HLA-B, CDC42, FTL, MLXIP, TSPAN1, RAC3, LOX, FTH1, TLR3, MMP13, CMTM5, RAC1, CDSN, SRCAP, SELE,
SDC4, PTPRN2, AKR1C3, E2F5, SLC1A5, HRNR, ETS1, CEACAM6, HLA-C, DOC2B, SEMA3G, MMP3, MSH2, ENPEP, LHX9, MCAM, HLA-A, HSP90AA1, GADD45A, RAPH1, MCOLN1, RRM2B, RPTN, CD5, CLDN3,
LGALS3BP, HAS2, PPARG, CDC25A, ABCG2, OPRPN, WNT7B, ATM, PRDM5, PUF60, TRIM2, CALD1, MLPH, SRRM1, STAT1, TRADD, HMGB1, MIER1, MAML2, STK11, ARID3B, SLC16A1, DEFB4A, TG, SMTN,
BECN1, PTK2, LGALS8, CLMP, RARG, SHROOM2, DCAF1, TREX2, MALL, KLF5, BAP1, CD9, LGR5, CLDN5, PTCH1, S100A4, HSPA1A, ZNF165, MLH1, MB, ATF7, TICAM2, EIF3K, ABCB1, SDK1,
DMBT1, IGFBP3, POU2F3, KCNK13, MARVELD2, CTSL, SNRNP40, LETM1, MGMT, CASP14, NCAM1, B2M, CLIC1, LRRC26, NUCLEOLIN, MIR215, EPB41L3, PIP, LCN2, OTOA, LONP1, LGALS4, MMP26, NT5E, ZAP70,
PROM1, CCND2, NRP1, GAPDH, KRT33A, ETS2, CLSTN1, ING1, SERPINA1, IFI16, AGRN, KLK4, MTDH, FNDC3A, NAA10, CDC25C, ONECUT3, ENDOG, LTO1, CAB39L, SP1, TPD52L2, SKP2, CHEK1, MIA2,
TYMS, PRTFDC1, ANO1, TMED5, MAP1LC3B, G3BP1, GALNT2, MMP25, CCL23, FAM168A, CTTN, MCRIP2, MIR31, NFKBIA, RARB, MIR19A, COMMD9, CENPH, BPIFB2, RASSF2, ABCC5, DEFB1, MIR346, MIR27B, CDC27,
SFRP2, EVI5, FPGS, IGF1R, PA2G4, HDAC9, CHFR, RARS1, KDM4C, MAP3K3, GSTM2, TYMP, DIRAS3, WEE1, PXN, CDH3, LDOC1, CASP10, ATG5, S100A14, POT1, EGFL7, MIA3, COL18A1, TATDN2,
PPFIA1, ISCA2, DDIT3, ZHX2, OGFR, APIP, ETV4, MMP8, GALR1, BCL2L11, DPYD, CSMD1, COQ6, NDUFA13, PSMB4, MIR4315-2, MIR4315-1, HNRNPL, TGFBR1, ING5, MIR25, MED12L, ROBO1, AK3, MTA1,
TKTL1, MDK, XAF1, FJX1, UXT, CRADD, KDM5A, GPR65, PRKDC, CRABP2, FANCF, SKIL, BLCAP, PHOX2A, PYM1, MAP3K7, VPS35L, EPS8, PI16, LIN7C, FGF3, DAP, SUGP1, ITPKA, MAP2,
DIO2, MTAP, CDK1, MMP21, RPL5, HECA, ABCD4, DBH, SEC62, HOXD10, CXCR2, RALB, SENP5, RIPK1, PDGFD, DHFR, MIR210, TRIP6, PPOX, KDM4B, FAT1, LY6D, ATF3, EIF4A1, BATF2,
MIR17, EXOC4, TNRC6C, DROSHA, PRKAA2, CPOX, PLK1, USP22, PLCG1, GSTP1, PRR20C, PRR20E, TBX1, UBE2E3, PLCE1, ZMYND11, CFAP251, ERCC1, RPL18A, PIAS3, HDAC2, RUNX3, CXCL12, CRABP1, LAMC2,
FABP5, TLN1, RBP2, ZNF410, E2F6, PRR20A, IFNGR2, STK17A, WIF1, CDC23, MIR137, BAG1, NQO1, USP4, TPD52, SKA1, CGB7, CDCA2, GCAT, POR, CGB5, SLC49A4, CGB3, CGB8, SMAD4,
STK32B, BIRC3, MIA, PSMB10, AXL, AURKA, FPR3, NIPBL, MIR197, DOCK10, MCL1, TNFRSF10B, MAGED4B, MAGED4, CADM2, MIR107, API5, ALDOA, EZH2, CER1, FNDC5, FLT4, OSMR, CCNE1, DAPK1,
TRPM7, AK6, EPAS1, BMF, DUSP6, ARHGAP32, TNFRSF11B, IFITM1, CD59, MIR185, BBC3, KLK10, CCNK, GPRC5A, PPP1R15A, NDRG1, TEP1, UMPS, MIR222, MICA, KLRK1, CYP26A1, DELEC1, TUBB4B, MYCT1,
FUCA1, MAP4, FANCE, IRX1, LRP12, HOXD11, RGS1, SERPIND1, SPHK1, ELAVL3, VPS72, AREG, PIK3CA, SCGB1D1, DICER1, RECQL, HRK, TAPBP, MDC1, DGCR8, MYCN, SERPINB12, ODF1, IL17C, KIF2C,
IFIT3, KIF15, TADA3, ASAP1, CXCR4, GET3, ARL3, PLXNB1, HOXA5, HOXC5, GPR39, WWP1, CD276, RACK1, AGER, TRIM28, MTUS1, TDP2, CCNB2, HOXA6, LIMK1, PFDN4, CA10, PIN1, CFH,
FADD, RLN1, ME3, YAP1, TRIM44, PEBP1, ARID2, PTK6, HOXC10, AIFM1, PCCA, PSMA6, HOXC8, TSHZ3, MIR100, CLPTM1L, NLK, SHC2, ADO, RPLP0, CAP2, ZNF222, BTBD7, AKAP4, TNFRSF10A,
RAD21, CCT6A, HOXD8, PPIB, LOC102724852, IRX4, SUV39H1, SUN1, DNAJB11, RAD51D, PTTG1, PHLDA1, SYNE1, MIR203A, ARPC5, CAPNS1, PDPK1, MIR93, PPIP5K1, JDP2, RBM8A, PPP2R2B, ARF1, TRAPPC10, LTBP3,
CHPF, PLK2, HOXC13, CD109, RHOA, CACNG8, LTBP2, SFRP4, SLC43A2, VSNL1, CASP4, CD24, IL4R, PCDH17, FANCA, RPS27, HMBS, FBXO32, NEU2, IL3, COPB2, HBEGF, EP300, NPHS1, HELZ,
FNBP1, RND3, ABCC10, ST13, NTSR1, UNC13C, LASP1, EREG, SERPINB13, E2F4, SMO, PSMD1, FLOT1, MAPK7, CSF2, ALX1, DIABLO, MST1, PKP4, LAMC1, FPR2, MAPK14, ERBB3, IFIT2, DLEC1,
SERPINB11, EIF4EBP1, SSR1, CDH13, CIB2, AATF, FGF4, HDAC6, SULF2, FPR1, IL13, DVL1, CLUH, TOP1, BAG3, SNAI2, MAPK9, UBE2S, ALS2CL, HNMT, HSF2, FANCC, CAP1, LAMB2, IFIT1,
HTATIP2, ARHGEF16, TRIM16, FERMT1, POLA2, B3GNT3, XRCC6, MYH10, GALR2, ATP6V1C1, PTPN13, TYRO3, DCUN1D1, HMMR, TSEN54, TAGLN2, CD6, CBX2, CCL17, GNG7, NEDD9, RRM1, TRAF5, LY6H, FECH,
PNMT, CASP2, SCUBE2, IRX3, MAP3K1, BTC, RAB12, SF3B1, P4HA2, RAP1A, JAK1, ADORA2A, NT5C3A, SCIN, APP, ADAM10, LRRC38, PTGS1, MPP3, COPS5, PAIP2, IL2, CENPF, MAPK1, ITGAV,
CXCR5, PCLAF, CUL4A, CXCL3, KIFC1, HRH1, JUND, SIX1, HPN, CD48, GPX2, SET, NBN, ZNF195, CTNNAL1, AHSA1, MIR146A, COPA, UFD1, CDKN1C, TPCN2, RPS6KB1, GART, MVP, HDAC5,
SLC52A3, LSS, RBMX, MIR363, PABPN1, NINL, RET, DDX11L8, MYEOV, SKOR2, DDX3X, ALOX12, MACC1, MIR10B, DVL3, GLIS2, MIR184, HTRA1, LIN9, BMP6, PRDM14, FBXW7, TPT1, RAB1A, MAU2,
SERPINB6, GML, THBS2, HSP90AB1, PRIMA1, CAGE1, FGFR1, POLR2A, HACD3, EIF3E, TSKU, GUK1, IGKV3-20, MRE11, TDP1, SASH1, CHAC1, TXNRD1, CSGALNACT1, HDAC1, FDFT1, SPAM1, C19orf48P, ERBB4, EIF4E,
ISG15, IGFBP5, OAS2, PDGFRB, CD82, SIRT1, LRP1B, HOXD12, GRHL2, CSNK2B, CXADR, UROD, LRIG1, IL2RG, IFNAR2, RELA, LIMD1, TPBG, RNF19B, PLA2G4A, REG4, HOPX, SEPTIN4, RBBP4, EBF3,
SAA2, FANCM, KIF4A, CDC25B, NEK9, CBX3, CST6, SCNN1D, CCN1, ABCB5, FOXP1, PDIA6, TNFRSF18, SLC20A2, SPACA9, ACYP1, SFRP1, SCX, VIP, DCLK1, KLK6, CFB, MELK, PDCD11, ZBTB7A,
GREM1, TAC1, CTSS, RAD9A, MIR212, MIRLET7D, RCC1, DUSP3, SBF1, EMD, MUC21, DPT, TRIM33, TNPO3, IGFBP4, CYP2E1, BEX2, PHB1, SELENOS, NHERF1, MCPH1, HNRNPK, DDX11, NCR1, COL4A1,
BRCA1, FDPS, C1R, DEFB104B, PTGDS, SLC25A16, KLK13, ECT2, ZDHHC8, TRIM37, TUBB2A, BEX1, PTPA, KPNB1, SEMA4D, MTNR1A, AKAP9, DNAJB1, SIRT3, ATR, PADI2, DLL4, TRIM29, SLC6A2, SLC12A7,
SERPINB7, RIPK3, CDK2AP1, FUT6, ILF3, MICB, AK7, FAM3B, MOCS2, SOS1, BLOC1S2, RPTOR, QPCT, ASAH1, CTHRC1, CHKA, DAXX, LAMA2, ATG16L2, C1S, MAGEB2, MRPL21, PSMD10, TPP2, FZD2,
RIOX2, IGFBP6, CNTN1, RAB10, HK2, SMG1, HMGN2, IL22, VOPP1, ZFX, XRCC3, PKN1, ROCK1, ARHGAP5, CXCL5, VEGFB, VAV2, TPX2, XRCC1, F2, FOXO1, PRF1, FANCL, ROBO3, PTPRA,
GDF15, ATG4A, CTSB, SLC7A5, CASP7, ICAM2, LY6K, TUBB, MZF1, RECQL4, CBR3, PARP2, ITGA2, MAGEA10, HINT1, CEP55, PRDX5, CCL20, ADAM17, RPS8, FRMD4A, ALDH18A1, ELAVL1, RAD17, SIAH2,
ATP7A, PRDM10, NRG1, EP400, SIAE, HELLS, NOTCH2NLA, ADRM1, SLC12A6, PRSS1, SERPINI2, NOTCH2, RAB5A, CD83, FANCD2, ARHGEF12, ZNF254, GDI2, DNASE1, DOCK8, GZMB, RAD51, MIR130B, PAX1, IFNB1,
TMEFF2, RIPK4, CCL27, LDHA, IKBKB, AHRR, PRP4K, SPINK1, SFRP5, TLK1, DEFB103B, ZYX, HBD, H2AC20, H2AC18, H2AC19, PAK1, LPAR4, CBARP, TNNT1, HES1, POLB, SUZ12, RECQL5, STK4,
MRPL11, PDCD1LG2, LMAN2, KL, MSI1, PLOD2, IL23R, ACCS, CRB3, PCDH11Y, SYCP3, TFPI, JUNB, MAP4K5, ZFY, PRKD3, MAN1A2, PARD6B, STX1A, AICDA, PCTP, PLK4, LEPR, PCDH11X, HSF1,
CXCR1, CAPN10, HAS3, PRPF19, YIF1A, H3-7, HMX2, TPM3, TUBA1A, H3-3B, H3-3A, HAND1, NOX5, HPSE, ALDH2, HOXB7, HOXA11, S1PR5, BTN2A1, HLA-E, LDHAL6B, ADGRL1, CRKL, TNFSF13B, ARHGEF7,
SIAH1, CYLC1, EEF2, DYNLRB1, RCE1, CXCL13, HOXA13, SLC7A8, CD248, ATG9A, PSMB5, NF1, BIRC7, SIX2, ARVCF, GRB10, HBB, KRTAP11-1, CLDN15, NOTCH3, TDG, FBF1, XRCC4, GREM2, ABR,
TENT5A, SECISBP2, ANXA4, SELENOF, BAK1, PRNP, PKLR, PAOX, HMGB2, CRHR1, CSPG5, SCYL1, MARK2, ATG10, SPARCL1, OCM2, PTK7, OCM, LDHAL6A, LTA4H, IRS1, REEP5, HTR1B, KAT7, CCR3,
PRDM2, TGFBI, STRADA, MAL2, POLD1, CCR8, LAP3, RNF144B, NAA20, FOLR1, PKM, HTR2C, ESAM, S100A10, SNX3, ARHGEF1, BAD, DYRK1A, EPHA2, DHDH, PDYN, PDIA3, ENGASE, SNX5, RHBDF1,
ELANE, STXBP4, PRDM16, SOX4, ATG7, CILK1, TFPI2, KLF6, ID4, TJP2, PTGES3, CHGB, TRAF3, CTSK, GJA3, NME1-NME2, NDN, SF3B2, PRCP, INCENP, AMACR, NTN4, MXI1, PSEN1, GLI2,
SLC29A1, IL32, S1PR3, NUDT2, CLDN8, CD3E, NDUFS3, MAPT, C8G, IFNGR1, SOBP, CYP1A1, DCN, DNAJB6, PTPRD, GJA8, WNT2, CD151, ULK2, RAP1GAP, KNG1, SLC4A2, PPARA, CNN2, CCNH,
IARS1, PDHX, FBN2, S1PR2, TNFAIP6, EEF1A1P6, SNAPC1, HADHA, CD40, STXBP5, FLT3, GRB2, PIK3C2B, ATOH1, E2F7, HAPLN1, HSPA8, LDHB, ALDH1A1, RARRES2, SLC1A1, RELN, NME2, KCNA1, WNT9B,
LDHC, PAPPA, DUSP4, EIF4B, CDKN2C, RBBP6, MYO6, OGT, VANGL1, METAP2, STYK1, EIF2AK3, CD274, WWOX, CARD17P, ATG12, CALU, GLIS1, MAP2K6, CTNNA1, PALS1, SLC46A1, HNRNPD, DPYS, RNF138,
CYP2C9, RAP1B, ITIH2, CAV3, UVRAG, IRF3, MIR133B, ITGB2, LTBP1, ACIN1, PLXNA1, KRT37, NTN1, ST3GAL1, NPS, DDX39A, KCP, SOX9, PDE3B, MCC, MT1X, EBAG9, OVGP1, SHANK2, COL19A1,
MYCL, FGFR3, PAK4, HPGDS, HES5, EEF1A1, UNC5B, BHLHE41, SEMA6D, IRF6, CNTNAP2, PDXK, NLRP3, MIXL1, CAMK2B, ENPP2, COTL1, TLR9, CD69, CERS2, WNT5A, MANEA, HOXB6, GBP1, STEAP3,
ITIH1, STRC, STRCP1, NDUFC2, TXNL1, ABCE1, MMP28, GSTM1, AXIN1, RNF8, IL11, MAPK12, RALA, HDAC11, SPTA1, ID1, RARRES1, LOXL3, GPX3, LOXL2, ZNF135, DVL2, CDC6, HES2, CYP2R1,
KMT2B, SMURF2, GABARAP, TFF1, CCL22, WNT3, SPHK2, RHAG, RHOBTB2, MCCC1, ASCL1, KLRD1, PODXL, CHEK2, NGF, CD247, ITLN1, KERA, GIT1, FOXA2, LAMB3, JAK2, KSR1

Gene list: squamous epithelium
Epithelium composed of flattened platelike cells. (BRENDA Tissue and Enzyme Source Ontology, BTO_0002072)
